Phenotype: tail protrusions
Species: Caenorhabditis elegans
Database: WormBase phenotype annotations
Description: Any irregular swelling in discrete regions of the tail, usually caused by a local defect in the normal smooth tapering of the hypodermis and/or cuticle (Wormatlas).
Identifier: WBPhenotype:0000452
Parent terms: is a tail morphology variant

Genes whose perturbation gives this phenotype (3):
- qua-1 (Protein qua-1): (allele) WBPaper00027129
- vab-9 (Transmembrane protein 47): (allele) WB:WBVar00144274
- aptf-2 (Transcription factor aptf-2): (allele) WB:WBVar00241237
